Gene set: CHD4 (part 2 of 2)
Species: Homo sapiens
Database: Harmonizome dataset ENCODE Transcription Factor Targets
Description: chromodomain helicase DNA binding protein 4. The product of this gene belongs to the SNF2/RAD54 helicase family. It represents the main component of the nucleosome remodeling and deacetylase complex and plays an important role in epigenetic transcriptional repression. Patients with dermatomyositis develop antibodies against this protein. Somatic mutations in this gene are associated with serous endometrial tumors. Alternative splicing results in multiple transcript variants encoding different isoforms. [provided by RefSeq, Jul 2014] (NCBI Entrez Gene Database, 1108)
Link: http://www.ncbi.nlm.nih.gov/gene/1108
Set type: transcription factor
Association: target gene-transcription factor associations by binding of transcription factor near transcription start site of gene
Measurement: transcription factor DNA-binding by ChIP-seq

Genes, continued:
UNK, POLR1D, EDEM1, MYL12A, EIF2AK4, ATP6V1C1, SPCS2, C9orf85, RAP1B, BAGE3, TMEM25, HSPB2, NOP56, RASA3, FBXL19-AS1, DKKL1, DROSHA, GAS2L1, BFAR, DESI2, CXorf58, PDRG1, TRIP12, CMBL, PRMT5,
PPDPF, MOV10, CINP, SQLE, FAM171A2, LNPEP, NME3, CDK2, PPIL6, ZMAT3, SLC27A1, TAF1B, SH2D3A, PNMT, ADGRB3, ZNF445, ZNF219, WSB2, DAG1, LGALS1, NUDT8, MIR185, CEBPE, MIR650, PIAS3,
EHHADH, B9D2, C4orf46, FAM8A1, FBXL6, MDK, TLR5, XYLB, PCSK9, SNORD24, PDK2, LMNB1, MAK, EBI3, SHLD2, OXSR1, CDNF, ADK, DHX9, POLE, MIR4781, FDFT1, WDR53, FAM222B, DUSP8,
PPP1R3B, TMEM53, KRT18, LEPROTL1, PHKG2, PFKP, SLC35B1, PDE4A, ALDH2, TRA2A, ORAI1, POLG2, MIR4453, GIT2, SNORA36A, ISCA2, TMEM138, RIOX1, MOB3A, MRPL41, SLC4A1, LINC00273, BIRC7, CTU1, AZIN1,
NDUFS5, CHAMP1, YPEL5, FAAP20, SPIRE2, KMT2A, VCF2, SEC14L2, TRIM33, LOC100499484, PPP3CB, SMOX, TMEM164, LOC100507557, SNX27, ZFYVE9, KDM2A, AIG1, KLHL2, PIP5K1B, KLF1, TRAP1, RASL11A, IFT57, ENKUR,
ZMIZ1, SMAD5-AS1, CDC42BPA, PATL1, SFT2D2, NRF1, CREBRF, ZYX, ERCC6, CLN3, TOMM34, WIPI2, TRMT13, ENTREP3, ADAMTS10, LOC440028, WAS, MYADM, PABPC4, SCCPDH, NBN, PARD6B, ABCA2, MIR3064, PRKAG1,
HYKK, CARD9, PRKD2, ARPC5L, DNAJB4, N4BP3, SDC4, POLR2H, HMCES, FGD2, MPZL3, SETD2, TMBIM6, VIM, SNHG10, ATPSCKMT, CASKIN2, FAM120A, KLHDC3, MED15, RCCD1, CDC34, LINS1, DNMT1, TMEM50B,
RIF1, TMUB2, TGFB3, ANXA5, ATP1B2, RBL1, SEC13, SARS1, CIAO2A, PEX6, MAN1A2, SNPH, ADORA2B, RUNX1, TICRR, H2AC20, TCF12, ACTR2, MYD88, SLK, UQCR11, DEDD, MAP3K12, STAM, ZC3H12A,
IFNGR2, EIF4EBP2, ATP6V0A2, RRM1, LAPTM4A, FZD1, ZMYND19, NRROS, ZFP36L2, ARL6IP1, TMEM135, TATDN1, PRDX6, ITGB4, TUBB4A, LSM4, SLC25A16, PLOD3, UQCC2, CNOT4, CBFA2T3, CHMP1B, DNAJC27-AS1, KIAA0586, CDH15,
LDAF1, SAMD1, SH2B3, PRKX, PLK1, ILRUN, WWC2, MAP4K2, TBC1D24, MIR638, MDM4, OSBPL2, EVA1B, SPEN-AS1, ADAMTS3, RCC2, BIRC6, BMF, SNX3, UBXN4, SNORD100, RBM15, ANXA2R, MIR663A, GALNT11,
FBXO6, NUSAP1, STAT6, ZFP69, KEL, P4HA2, ATG9B, NABP1, PPP2R5B, KCNAB2, GNB1L, ERN1, TMEM72-AS1, SLC16A1, PPP1R9B, GEMIN8P4, ATOX1, SMAD3, NEK1, TNNI3, BORCS7-ASMT, DDHD2, OCA2, PTPRS, NUCB2,
MKLN1, KPNB1, ITGA2B, METTL1, RABEP2, PKP2, BSDC1, ARHGDIG, MIR146B, ST8SIA6, HBBP1, GPHN, PLEKHG2, MIR3193, MRPL52, TRIM58, LARP4, DR1, PSMD5, PTP4A2, KNTC1, AGAP3, COMT, PNPLA8, VRK2,
LRP1, JUN, RPS6KC1, EFNA1, SNORD15A, TRIM7, SYNJ2, SLC38A10, EXD1, DDX3X, ZSWIM8, IFI30, CCS, CAMK1, THUMPD1, HS3ST3B1, WWOX, CASP9, MCU, ME1, SLC35F6, MIR20A, MAP2K3, TMEM167B, SETDB2,
SETD1B, SERPINB1, ACTR1B, HINFP, PFKFB4, PYCR3, DYRK2, MICOS10, PCBP1, MTIF2, OIP5, MAPK14, TFRC, PRR11, TCAIM, ZNF778, CDC45, TLE5, TIMM9, PDXDC1, ZCCHC17, FLVCR1, MAML1, MANBAL, RAB26,
GTF3C4, ARAP1, ECPAS, ANKIB1, PARP12, SSPOP, PPTC7, CC2D1B, PPP6R3, PLEKHM2, SLC43A1, NHLRC4, RNU6ATAC, DOLPP1, IL4, GINM1, RAB31, ALAD, OR2T1, MRPL23-AS1, MIR3150A, NNT, CEP192, FCHO1, ING3,
EPM2A, TMEM205, ALKBH6, EEF1A2, TKFC, PHF21A, ZNF672, SRSF1, DAGLB, PSMD9, MKRN1, DDX54, TBCB, MARK2, RNF216P1, SLC7A6, COL6A4P1, MGA, KDM2B, RGP1, MIR3178, APOC1P1, ARID3B, STK38, S100A11,
FNBP1L, SPRED1, KCNJ11, BMPR1A, NOC2L, SUCLA2, FAM53A, AFG3L2, CIRSR, MIR4519, TTC3, LRRC56, ZNF277, ZDHHC3, YIPF1, MYRF, RAB11A, MST1P2, MAT2A, SFPQ, MMS19, ACKR2, IGF2BP1, ASXL2, PDK1,
CCDC78, CD59, MRPL14, CISD2, LPGAT1, TEF, GRK4, RPS27L, ARL2-SNX15, OBSL1, ZCCHC24, RND3, TXN, LRRC41, RNF130, NDRG2, PKN1, TNS2, MIR4703, MIR3124, POMT1, CUTA, MR1, TMEM140, RAD21-AS1,
THAP7, TNFRSF12A, PHF20, NDUFB11, PPARA, RAD17, INPPL1, ABCG2, CENPS-CORT, MEF2D, TMEM129, PEX14, MLXIP, TEC, RPS21, COG7, RNF19A, PPP3CA-DT, PRR29, PRECSIT, MIR4761, CDK2AP1, MTFP1, BAZ2A, RPS7,
PDF, HNRNPU, MIR92B, BLCAP, LINC02897, MTDH, AP5S1, EIF4B, TAF4, ATL3, PAQR4, SLAIN2, USP53, SRXN1, BCL3, ATP8B3, C19orf25, FNDC4, VEGFA, ASS1, ACY1, BICD2, PNPLA7, UAP1L1, ITGAV,
ERI2, SELENOW, HDIP1, METAP1D, DIS3L, LRP10, KATNAL1, HBA1, AGRN, CCDC57, SNORA72, HJV, SETD1A, FAM110A, E2F1, ID1, OLA1, ZYG11B, TBX1, WDR74, TADA1, PARD6A, DRC9, KLHDC10, SVBP,
LOC647323, DYNLL1, SLC39A3, CMC2, FCRLB, VPS35L, ZNF296, ST7-AS1, C9orf40, MIR663B, AGBL3, GABPB2, MRPS26, LOC100131496, TRIM45, ADAMTS14, TBL1XR1, PFKFB3, NABP2, SGSM1, MIR4257, XKR8, RNFT1, POFUT1, LYSMD1,
RDH11, KLHL41, SMIM3, AKIP1, APOM, FSBP, ZGPAT, RCAN3, MITF, TLN1, ANKRD11, SETD5, STXBP4, EIF4G2, STPG1, ADSS2, LINC00324, UBR1, SPDL1, GNG5, WDR44, JUND, HMGN2, CBX3P2, CCDC8,
POLR2I, SERPIND1, TNPO1, CBY3, LOC100131564, SF3A3, CREB3, LARS2, HERPUD2, TXNRD2, PDCD10, RPL10, ALKBH5, RBSN, DYNLT2B, SETD6, RAP2B, ZBTB7A, CAPZA1, PTCH2, SERGEF, SPATA20, LPXN, VPS33B, TARBP2,
ESYT1, SLC2A6, TRNP1, MIR26A2, CDK2AP2, NOL3, PPAN-P2RY11, LMBR1L, IFFO2, NIPBL, FBXO46, GATD3, PCMT1, IGF1, DOK4, SPAG5-AS1, MIR196A1, THNSL1, FHOD1, FKBP8, ULBP1, DDX31, ZFAND6, SEMA4C, GDPD3,
BCL7C, KIF1B, CXXC5, TIGD2, SRSF9, OPA3, COMMD7, ST6GALNAC6, SEC22C, SNORA16A, TYMS, ZKSCAN3, STX4, MRPL34, RPA2, F2RL3, ISYNA1, CCNDBP1, B3GALT4, ZNF74, ZNF12, CDC42BPG, NRBF2, CMPK1, GNAZ,
SUSD1, CYP26A1, MAN2A1, PAM16, LYL1, SNORA31, CHD2, CD58, DDX50, RBM39, NPC1, TMEM242, FLNA, MIEF1, PDIA4, STRA13, SNORA50C, ZFX, PDCL, LIMA1, RASSF4, DDN, POLH, RERE, CDKN2C,
DENND2B, TYROBP, AGPS, ZBTB48, SERPINI1, ZNF496, RUSC2, PPARD, GATAD2B, TARS3, CEP85, AKR1A1, ANKHD1-EIF4EBP3, TBC1D14, ACADM, SYNCRIP, MC1R, LRRFIP2, NMNAT1, MAEA, LOC100130417, BCCIP, CPNE3, CREB3L1, SAXO2,
TBXAS1, MIR4322, LINC01547, CNN1, SPINDOC, HUWE1, TTC21B, ZDHHC13, GSS, SF3A2, TCEA3, BZW2, NMRK2, PHF19, ANKZF1, MIR4736, TBX6, FRMD8, INAFM1, DHRSX, SNX30, C19orf73, LGALS3, CXCL3, ETV4,
ARHGAP12, STX5, PUSL1, SLX9, YBEY, MIA-RAB4B, SDSL, ZER1, TRDMT1, ARRDC2, RNASEL, SLC8B1, RALGPS2, QSER1, NT5DC3, STRADA, TBCC, MYL6, CCDC18, HES1, NFYC, HES3, FBXO45, SLC16A5, DLG1,
AZI2, TPTEP1, MYO9B, ZNF212, PPP1R16B, MAPK6, SLC27A4, DGCR2, MTRR, PRICKLE3, COP1, PRMT2IP, SBNO2, DGCR8, TLCD4-RWDD3, HADHB, SLC30A10, CMTM4, TESK2, BBS9, DTWD2, ADAMTS6, HMBOX1, DCAF8, CTDSP1,
C3orf18, MADD, ANXA6, PLEKHF1, BMPR2, TBC1D5, ZHX1-C8orf76, MARK3, TWF2, ARMC7, F2R, ZNF425, TBKBP1, HRC, NR2F6, SDHAF1, RNF4, CSPP1, YARS1, FGF11, CDC27, SHISA5, LIMS1, TMEM259, G6PC3,
ZNF593, ZNF169, NAP1L4, ISG20L2, ZC3H6, SAFB, VAT1, HEMK2, CCSER2, RMDN1, PBX3, MLLT6, PHTF1, MSL2, MRPS18A, VOPP1, MMP17, CRYAB, ZNF786, PSMA5, DUSP13B, ANKRD13C-DT, DNAJC4, ZNF165, LRP5,
DMXL2, DAP3, MAP2K5, ATG9A, ZSCAN22, PCDH1, MELTF, ZNF414, PPM1L, ZNF517, THAP3, PCNP, VDAC2, PXMP4, NSD3, SS18, PSEN1, SELENON, SLC12A4, ZNF175, DPP7, FECH, SDS, FMNL3, SLC25A45,
PHF6, ASIC1, DAND5, FHL3, CRISPLD2, VAV1, ATP7B, TOMM70, PPME1, MIR4734, PPP1R3D, ZNF700, IKZF4, CAD, SNORA70, DCP2, APH1B, MRPS34, NASP, CSNK1E, MADCAM1, TIMP1, THRA, NUDT9, TK1,
LINC00482, SYCN, TERF2, SLC26A1, ACOX1, CCSAP, MANSC1, ZNF823, ZBTB37, VMA22, ARHGEF2, MIS18BP1, CAMK2N2, BHLHE40, INO80C, CDK5, UBE2G2, MIR3154, PPP2R5D, MYL4, EMILIN2, TRNAU1AP, CHMP6, USPL1, OTOP2,
GTF3C2, VSTM4, RAN, EPOR, STMP1, SNX5, PKP3, PMEL, NICOL1, ZC3H18, PYY, REEP6, BRF1, CDC42EP4, KLF16, C2orf68, DPF2, MAVS, VPS37D, SNHG12, RNASET2, AGA, ACAT1, NR0B2, IFT70B,
EEIG2, PI4KA, HSDL2, GSC2, ZDHHC7, UROS, APPBP2, ATP6V0E2, USO1, GNB1, TOR1AIP1, SNCG, PRICKLE4, DIAPH1, C1orf50, IL27RA, PAFAH2, UBE2V2, CBL, DNAJC28, NEK6, CPSF7, BAGE4, H4C9, NOXA1,
SASS6, ZC3HC1, DLAT, GSTM2, TAF4B, PACSIN3, KIF16B, TMEM198B, CTF1, MECR, C16orf86, CFAP57, GCHFR, TCEANC2, KLHL22, PCOLCE, PGRMC2, FGF13, KMT5A, PRXL2C, HIF1A-AS2, SUSD3, AP4B1, MLLT10P1, MOSPD3,
PRAME, MAMSTR, ARNT, SPEN, ODF1, INTS14, RESF1, PKNOX1, PPIL2, NBEAL2, IER3, TGIF2, PLA2G6, MIR17HG, DRG2, EPM2AIP1, DNAH3, MIR570, TSGA10, NR1H3, PTTG1IP, L3MBTL3, CSTB, TRAPPC1, MIR5047,
SUN1, GLRX5, C8G, PRORSD1P, MAP4K5, RNF10, CPEB1, NDUFS6, SNORD74, ELOVL1, CCDC87, STAU2, ACVR2B, DNAJB9, FOXN2, ICAM1, NEMP2, RABAC1, ARMC5, AEN, PPP2R2A, VPS50, NPPA-AS1, P4HA1, DBNDD2,
HSPA4L, MRPL40, ALOX5, TTLL5, RAD9A, SOD2, RNF207, MOB1B, DIP2A, AK8, MIR183, GRHL1, MTHFD1L, KDM1A, SAFB2, GPR153, TRIM25, MEPCE, ZC3HAV1, XPO5, AMHR2, CEP170, PTGES3, SLC6A6, CBARP,
SPDYC, NAPG, ADCK2, EXOC8, RAB8A, SLC20A2, DNAJC22, RABEPK, GALNT6, GTPBP3, UBXN7, GIN1, ZC3H7A, ZNF512, MIR4273, SYNGAP1, NCKAP5L, PARP1, ZNF846, NBPF1, DBNDD1, CLN6, SHFL, SMARCA2, C1orf159,
PRDX1, MAFG, RNF34, ACTB, ARID3A, ZNF664-RFLNA, ANKRD13D, LRP11, FOSB, CAND2, SMAD5, NPAS1, SDC2, LRCH3, FASTKD3, TMEM54, ZNF619, USP15, TRERF1, TMEM214, PLCB2, HBEGF, COX14, TNFSF9, TMEM219,
SPI1, THUMPD3, CLDN5, TPM2, IZUMO4, RAB4B-EGLN2, AASDH, GDPD5, XRRA1, FKBP15, RAB11B, RBBP5, RAD21, DPF3, SUMO3, TOP1MT, UFD1, LRFN4, ODC1, PLCG2, HEATR5B, TMPO, HBG1, TMEM234, POLR3K,
REXO2, FNIP1, NR2C2, HOMEZ, POLD4, DNM2, RHOB, HDHD5, ELF1, GPRIN1, HAUS3, SLC38A2, ZNF800, SPPL2A, RGL2, HADHA, ZNF564, CEP85L, B4GALT3, ACLY, SP140L, PA2G4, MIR1286, BEND3, HSF2BP,
SLURP1, C1orf220, DTL, DYM, RTF1, RCOR2, TUFM, DMAC2L, GNRH2, GIPR, TTC41P, FOSL1, NXPH4, SCAF11, BRK1, FCSK, EIF2S3, DYRK1A, PIGX, TOPORS, SERPINB6, ZNF19, SPART-AS1, RUBCN, MORC3,
WRNIP1, KIAA1549, WNT11, ARHGEF40, C9orf78, HMOX2, PLA2G15, CASP2, C22orf39, SNORA64, RAD9B, PRPF38B, PSMB10, RNMT, TADA3, RPUSD3, TESK1, ACTN3, NAE1, LINC00235, MSI2, NDUFB9, FAM222A, NMNAT3, ANTKMT,
RILPL1, COTL1, DLL4, SNUPN, BNIP3, CTDSP2, USP10, PVT1, TSEN15, TFCP2, RFC1, TMEM200B, COX5A, DPY19L4, LOC81691, GAL3ST4, TM6SF1, ZFP69B, GOLIM4, PROCR, HLA-E, RUSF1, HOXB6, NFAT5, DENND4A,
H1-5, LSM12, TLCD1, TMEM126A, NPAT, CIRBP, IRF1, KDM4C, PRMT2, LBX2, MALAT1, SDHAF2, PITPNA, SRMS, PALM3, CANT1, RAB3IL1, DYNLL2, CDIPT, ABCA7, CCDC88A, MIR4707, SLC25A30, PAXBP1, LOC643770,
ZRANB2-AS1, RFC4, SUPV3L1, MAPK8IP3, AUNIP, RIC1, UHRF1, MIR130B, RBM14-RBM4, INTS6, BAGE5, SLC26A11, LY6E-DT, SRCAP, ACP2, CFD, HNRNPUL1, WTAP, LTBP3, DHX35, RBM38, CEP95, EIF4EBP3, BYSL, ITPKC,
LOC100130691, CNIH4, SP5, MEAF6, BICD1, TMEM69, CCNI, CTPS1, DNASE2, KPNA5, CTSH, ANP32B, UVSSA, TMEM120A, F11R, BTG2, MYO1F, VPS36, UBE2K, KIAA1143, SMAD9, PIGP, OCIAD1, ANKRD42, PEAR1,
FTSJ3, TBC1D2, PACS1, RPS29, MKNK1, ZFTRAF1, ZNF688, EXOSC7, ERMAP, SMIM20, ARRDC1-AS1, RPS14, ZNF639, DCAF17, CDCA8, TRMT1, PRSS37, SNX16, DDX42, RAI14, EIF2B5, NBPF15, TMEM209, SH3RF1, FXYD7,
TOP3B, SRSF4, EHD1, ENDOG, YIF1A, TM9SF2, TMEM267, RNF32, LAMB4, SYCP2L, TTLL12, TBCA, TMEM273, FNDC3A, RBM10, EHBP1L1, SERPINB9, ABCA3, NMRAL1, PKN3, MRPS25, FAM120AOS, TMEM59, MED13, RPL22,
RPL13P5, STING1, ACOT13, AMOTL1, MIR3190, CBR3, SCAP, KHDRBS1, RNF208, ESRRA, SLC31A1, ACAA1, C5orf24, AOPEP, MAPK9, ARPC4-TTLL3, GCH1, SAP30L, FBXO48, SRM, CD63, SCNM1, DNPH1, MIR760, RIT1,
TOB2P1, CAPN7, COX5B, YDJC, FRS3, TRIM59, ITPR3, PALS1, UGCG, TNFRSF14, PLEKHJ1, KLHL20, STAT2, SEPTIN9, NDUFC2, DDX5, ATAD3A, RNF182, CUL7, ACAT2, RALA, UQCC5, TMEM51-AS1, MIR1914, CTSD,
DCUN1D4, PSMA4, TNK2, LRTOMT, MACF1, STX10, CDHR2, CCDC102A, TPD52L2, IMMT, ZNF41, USP49, RAB23, MIR1908, PLEKHG4, METTL4, PXT1, DDIT3, AIRIM, SPOPL, SYMPK, SEH1L, PGD, DAZAP2, SPRTN,
MEAK7, GORAB, LOC153684, MIB2, RHBDF2, KLF3, CPEB2, KIFBP, HSPA14, DES, PANK3, H1-4, LOC100130880, USB1, PHETA1, RAPGEF3, PDLIM4, ZNF251, YTHDF2, COLGALT2, AIF1L, IL40, ESS2, TEAD3, CD55,
CD99L2, IMPACT, RNF149, ST7L, KIAA1958, UBE2D2, FAM168A, COG5, FIBCD1, NUMA1, MKNK2, LRRC45, DEPDC1B, ARAF, SIPA1, PLAG1, EIF2AK3, MIR4710, MMACHC, ARHGEF19, LRCH4, IPO9, IMPDH1, PRC1, TACC3,
PRPSAP1, AGO2, CACTIN, SSBP1, PTBP3, CMC1, TEN1, FANCC, MYLIP, CMIP, SEMA6B, MOB3C, HEATR5A, TRMT2A, IFRD2, SPAG8, ZNF280B, VASP, DNAJC17, OGT, GPRC5B, EFL1, CEMP1, LAPTM4B, NEIL2,
SORD, ZNF319, MAP4, CACNA2D4, SERBP1, SMAD7, GPX4, CBFB, ANKRD40, PNKP, NIPAL1, NAGS, SETD7, COXFA4L2, ARRDC1, MIR181A2HG, ZBTB21, ADAMTSL5, MIR135B, KRTAP10-6, BNIP2, GGNBP1, ANKRD18DP, AFG1L, COMTD1,
CDC42SE1, AP1AR, PDP2, COL6A1, NALF1, UBXN11, ZFAND3, GCLC, STRIP1, DIPK1B, TMEM145, BAIAP2, ANO8, MIMS1, ZNF664, HCG25, PLEC, CCDC85B, FHIP1B, ETFB, CSK, CCDC47, MPDU1, TCP11L1, MIR3651,
MELTF-AS1, PHF12, PSMD14, TMEM52, RUFY2, CYBA, MPC1, KRT3, MXRA7, ERLIN2, TAF9, TMEM63B, BAG1, ETFDH, FLJ44511, ADCK5, NUDT3, CERS5, ADTRP, XXYLT1, ALDOC, CHRAC1, HAGHL, GTF3C5, UBP1,
MIR622, IGDCC4, TXNDC2, VPS13D, TOLLIP, STK11, TRIM63, THAP6, NDST2, MTIF3, MGST3, LOC284837, DCAF11, CENPT, C6orf62, PPP1CB, CUEDC2, BRAP, PPP2R5A, KRCC1, FMC1, ZNF767P, MAP1LC3A, TM9SF1, CPT1A,
ADISSP, SPIB, ADRM1, INTS15, TMEM94, DLK2, BTG1, SLC30A5, KDM4A, MTCH1, NENF, DSTNP2, RHOQ, SNORD101, THRAP3, PHOSPHO1, MIR3615, ABCB8, EEIG1, ANXA11, SPMIP8, TDP2, SPAG4, ECE2, CARD19,
PIP4K2A, WDFY2, PTPN23, DISP3, ZNF436, TDRD7, RNPEP, DGCR6L, LAMC3, LMLN, CENPC, AP2S1, FBXW5, UQCRH, ACBD3, ZNF718, RCOR1, PRPH, CYTH3, PLPPR3, B3GALNT2, FER, PRPF3, GRINA, DOK3,
PUS7, MUTYH, LUC7L3, RAB5A, DGKA, GAPVD1, C11orf71, PDXK, BPGM, NCLN, SLC30A1, ARVCF, HES7, TRIR, LDHA, TRAF3, SMIM29, UROD, CHMP1A, SH3BP5L, ZNF775, DVL1, ATF7, QPRT, STC2,
PWP2, PKN2, MAFA, MIER3, NR4A2, CERS6, ZBTB25, SNORA61, ATG16L1, SIRT5, CTCFL, WNT1, TEX2, FSIP1, SLC37A3, AKIRIN1, CCDC163, FANCD2OS, MIR3687-1, BUD13, CEP19, PRR14, SLC10A4, SCARNA2, TONSL,
KCTD20, CHP2, WAC, TLE2, EARS2, SLC6A20, GGPS1, COX20, SDF2L1, UBXN8, RAB4B, CBS, DLG5, ATP2A2, MICU1, UIMC1, VPS39, EPCIP-AS1, TUT4, RITA1, HMGN4, MIR3610, CCDC137, CYP51A1, CMTM3,
LAMB1, DHCR7, UBASH3A, YY1AP1, ZNF747, SURF4, LONRF1, YPEL1, FAM78A, MIR1204, PIAS1, SP4, EPHB4, FNDC5, CRNDE, RNF217-AS1, DCUN1D2, MACIR, ARL6IP5, CHMP5, CTSV, SPTSSA, BORCS7, VPS9D1, DGAT2,
SZRD1, MPV17, MRPL48, HERC4, RIMS3, CIB2, BCL9L, SFN, FAM43A, S1PR2, POLR1G, TMEM39B, FXYD3, S1PR4, HPCA, GALNS, ECHDC2, TP53BP2, MIR19A, MIR1306, TNFRSF1B, RAD54L, SDCCAG8, RPP25, RRP1B,
ETV2, MIB1, ASPSCR1, HOXB4, HEATR3
